Metabolism of vitamins and cofactors
Homo sapiens, miEAA, miRPathDB Reactome mature

microRNAs (12):
- hsa-miR-224-5p
- hsa-miR-3064-3p
- hsa-miR-378a-3p
- hsa-miR-378b
- hsa-miR-378d
- hsa-miR-378e
- hsa-miR-378f
- hsa-miR-378h
- hsa-miR-378i
- hsa-miR-422a
- hsa-miR-5590-5p
- hsa-miR-628-3p
